actin cytoskeleton (GO:0015629) (part 2 of 2)
Homo sapiens, miEAA, GO Annotations indirect mature

microRNAs, continued:
hsa-miR-4740-3p, hsa-miR-4740-5p, hsa-miR-4741, hsa-miR-4742-5p, hsa-miR-4743-5p, hsa-miR-4744, hsa-miR-4745-3p, hsa-miR-4745-5p, hsa-miR-4747-5p, hsa-miR-4748, hsa-miR-4749-3p, hsa-miR-4749-5p, hsa-miR-4750-3p, hsa-miR-4751, hsa-miR-4753-3p, hsa-miR-4755-3p, hsa-miR-4755-5p, hsa-miR-4756-3p, hsa-miR-4756-5p, hsa-miR-4757-5p, hsa-miR-4758-3p, hsa-miR-4758-5p, hsa-miR-4760-3p, hsa-miR-4760-5p, hsa-miR-4761-3p,
hsa-miR-4761-5p, hsa-miR-4762-3p, hsa-miR-4762-5p, hsa-miR-4763-3p, hsa-miR-4764-3p, hsa-miR-4765, hsa-miR-4766-3p, hsa-miR-4766-5p, hsa-miR-4768-3p, hsa-miR-4768-5p, hsa-miR-4769-3p, hsa-miR-4769-5p, hsa-miR-4770, hsa-miR-4771, hsa-miR-4772-3p, hsa-miR-4772-5p, hsa-miR-4773, hsa-miR-4774-3p, hsa-miR-4775, hsa-miR-4776-3p, hsa-miR-4777-3p, hsa-miR-4777-5p, hsa-miR-4778-3p, hsa-miR-4779, hsa-miR-4780,
hsa-miR-4781-3p, hsa-miR-4781-5p, hsa-miR-4782-5p, hsa-miR-4784, hsa-miR-4786-3p, hsa-miR-4787-5p, hsa-miR-4789-3p, hsa-miR-4789-5p, hsa-miR-4790-3p, hsa-miR-4793-3p, hsa-miR-4793-5p, hsa-miR-4795-3p, hsa-miR-4795-5p, hsa-miR-4796-3p, hsa-miR-4796-5p, hsa-miR-4797-5p, hsa-miR-4798-3p, hsa-miR-4798-5p, hsa-miR-4799-3p, hsa-miR-4799-5p, hsa-miR-4801, hsa-miR-4802-3p, hsa-miR-4802-5p, hsa-miR-4804-5p, hsa-miR-483-3p,
hsa-miR-483-5p, hsa-miR-484, hsa-miR-485-3p, hsa-miR-485-5p, hsa-miR-486-3p, hsa-miR-487a-3p, hsa-miR-488-3p, hsa-miR-488-5p, hsa-miR-489-3p, hsa-miR-489-5p, hsa-miR-490-3p, hsa-miR-490-5p, hsa-miR-491-3p, hsa-miR-491-5p, hsa-miR-492, hsa-miR-493-3p, hsa-miR-493-5p, hsa-miR-494-3p, hsa-miR-494-5p, hsa-miR-495-3p, hsa-miR-495-5p, hsa-miR-496, hsa-miR-497-3p, hsa-miR-497-5p, hsa-miR-498-5p,
hsa-miR-4999-5p, hsa-miR-499a-3p, hsa-miR-499a-5p, hsa-miR-499b-3p, hsa-miR-5000-3p, hsa-miR-5000-5p, hsa-miR-5001-3p, hsa-miR-5001-5p, hsa-miR-5002-3p, hsa-miR-5002-5p, hsa-miR-5003-3p, hsa-miR-5004-3p, hsa-miR-5004-5p, hsa-miR-5006-3p, hsa-miR-5006-5p, hsa-miR-5007-3p, hsa-miR-5007-5p, hsa-miR-5008-5p, hsa-miR-5009-5p, hsa-miR-500a-3p, hsa-miR-500a-5p, hsa-miR-500b-3p, hsa-miR-501-3p, hsa-miR-501-5p, hsa-miR-5010-3p,
hsa-miR-5010-5p, hsa-miR-5011-3p, hsa-miR-5011-5p, hsa-miR-502-3p, hsa-miR-502-5p, hsa-miR-503-3p, hsa-miR-503-5p, hsa-miR-504-3p, hsa-miR-5047, hsa-miR-505-3p, hsa-miR-505-5p, hsa-miR-506-3p, hsa-miR-506-5p, hsa-miR-507, hsa-miR-508-5p, hsa-miR-5088-3p, hsa-miR-5088-5p, hsa-miR-5089-3p, hsa-miR-5089-5p, hsa-miR-509-3-5p, hsa-miR-509-3p, hsa-miR-509-5p, hsa-miR-5090, hsa-miR-5091, hsa-miR-5093,
hsa-miR-5094, hsa-miR-510-3p, hsa-miR-511-3p, hsa-miR-511-5p, hsa-miR-512-3p, hsa-miR-512-5p, hsa-miR-513a-3p, hsa-miR-513a-5p, hsa-miR-513b-3p, hsa-miR-513b-5p, hsa-miR-513c-3p, hsa-miR-514a-3p, hsa-miR-514b-3p, hsa-miR-515-3p, hsa-miR-515-5p, hsa-miR-516a-3p, hsa-miR-516b-3p, hsa-miR-516b-5p, hsa-miR-517-5p, hsa-miR-517a-3p, hsa-miR-517b-3p, hsa-miR-517c-3p, hsa-miR-5187-3p, hsa-miR-5188, hsa-miR-5189-3p,
hsa-miR-5189-5p, hsa-miR-518a-5p, hsa-miR-518d-5p, hsa-miR-518e-5p, hsa-miR-518f-5p, hsa-miR-5190, hsa-miR-5191, hsa-miR-5193, hsa-miR-5194, hsa-miR-5195-3p, hsa-miR-5195-5p, hsa-miR-5196-3p, hsa-miR-5196-5p, hsa-miR-5197-3p, hsa-miR-519a-3p, hsa-miR-519a-5p, hsa-miR-519b-3p, hsa-miR-519b-5p, hsa-miR-519c-3p, hsa-miR-519c-5p, hsa-miR-519d-3p, hsa-miR-519d-5p, hsa-miR-519e-3p, hsa-miR-519e-5p, hsa-miR-520a-3p,
hsa-miR-520a-5p, hsa-miR-520b-3p, hsa-miR-520c-3p, hsa-miR-520c-5p, hsa-miR-520d-3p, hsa-miR-520e-3p, hsa-miR-520f-3p, hsa-miR-520f-5p, hsa-miR-520g-3p, hsa-miR-520g-5p, hsa-miR-520h, hsa-miR-522-3p, hsa-miR-522-5p, hsa-miR-523-5p, hsa-miR-524-3p, hsa-miR-525-3p, hsa-miR-525-5p, hsa-miR-526a-5p, hsa-miR-526b-3p, hsa-miR-526b-5p, hsa-miR-527, hsa-miR-532-3p, hsa-miR-532-5p, hsa-miR-539-3p, hsa-miR-539-5p,
hsa-miR-541-3p, hsa-miR-542-3p, hsa-miR-542-5p, hsa-miR-543, hsa-miR-544a, hsa-miR-544b, hsa-miR-545-3p, hsa-miR-545-5p, hsa-miR-548a-3p, hsa-miR-548a-5p, hsa-miR-548aa, hsa-miR-548ab, hsa-miR-548ac, hsa-miR-548ad-3p, hsa-miR-548ad-5p, hsa-miR-548ae-3p, hsa-miR-548ae-5p, hsa-miR-548ag, hsa-miR-548ah-3p, hsa-miR-548ah-5p, hsa-miR-548ai, hsa-miR-548aj-3p, hsa-miR-548aj-5p, hsa-miR-548ak, hsa-miR-548am-3p,
hsa-miR-548am-5p, hsa-miR-548an, hsa-miR-548ao-5p, hsa-miR-548ap-3p, hsa-miR-548ap-5p, hsa-miR-548aq-3p, hsa-miR-548aq-5p, hsa-miR-548ar-3p, hsa-miR-548ar-5p, hsa-miR-548as-3p, hsa-miR-548as-5p, hsa-miR-548at-3p, hsa-miR-548at-5p, hsa-miR-548au-3p, hsa-miR-548au-5p, hsa-miR-548av-5p, hsa-miR-548aw, hsa-miR-548ax, hsa-miR-548ay-3p, hsa-miR-548ay-5p, hsa-miR-548az-3p, hsa-miR-548az-5p, hsa-miR-548b-3p, hsa-miR-548b-5p, hsa-miR-548ba,
hsa-miR-548bb-3p, hsa-miR-548bb-5p, hsa-miR-548c-3p, hsa-miR-548c-5p, hsa-miR-548d-3p, hsa-miR-548d-5p, hsa-miR-548e-3p, hsa-miR-548e-5p, hsa-miR-548f-3p, hsa-miR-548f-5p, hsa-miR-548g-3p, hsa-miR-548g-5p, hsa-miR-548h-3p, hsa-miR-548h-5p, hsa-miR-548i, hsa-miR-548j-3p, hsa-miR-548j-5p, hsa-miR-548k, hsa-miR-548l, hsa-miR-548m, hsa-miR-548n, hsa-miR-548o-3p, hsa-miR-548o-5p, hsa-miR-548p, hsa-miR-548s,
hsa-miR-548t-3p, hsa-miR-548t-5p, hsa-miR-548u, hsa-miR-548v, hsa-miR-548w, hsa-miR-548x-3p, hsa-miR-548x-5p, hsa-miR-548y, hsa-miR-548z, hsa-miR-549a-3p, hsa-miR-550a-3p, hsa-miR-551b-5p, hsa-miR-552-3p, hsa-miR-552-5p, hsa-miR-554, hsa-miR-555, hsa-miR-556-3p, hsa-miR-556-5p, hsa-miR-557, hsa-miR-5571-5p, hsa-miR-5572, hsa-miR-5579-3p, hsa-miR-558, hsa-miR-5580-3p, hsa-miR-5580-5p,
hsa-miR-5581-3p, hsa-miR-5581-5p, hsa-miR-5582-3p, hsa-miR-5582-5p, hsa-miR-5583-3p, hsa-miR-5584-3p, hsa-miR-5584-5p, hsa-miR-5585-3p, hsa-miR-5585-5p, hsa-miR-5586-3p, hsa-miR-5586-5p, hsa-miR-5587-5p, hsa-miR-5588-5p, hsa-miR-5589-3p, hsa-miR-5589-5p, hsa-miR-559, hsa-miR-5590-3p, hsa-miR-5590-5p, hsa-miR-5591-5p, hsa-miR-561-3p, hsa-miR-563, hsa-miR-567, hsa-miR-568, hsa-miR-5680, hsa-miR-5681a,
hsa-miR-5681b, hsa-miR-5682, hsa-miR-5683, hsa-miR-5685, hsa-miR-5688, hsa-miR-569, hsa-miR-5690, hsa-miR-5691, hsa-miR-5692a, hsa-miR-5692b, hsa-miR-5692c, hsa-miR-5693, hsa-miR-5694, hsa-miR-5695, hsa-miR-5697, hsa-miR-5698, hsa-miR-5699-3p, hsa-miR-570-3p, hsa-miR-570-5p, hsa-miR-5700, hsa-miR-5701, hsa-miR-5702, hsa-miR-5703, hsa-miR-5704, hsa-miR-5706,
hsa-miR-5707, hsa-miR-573, hsa-miR-5739, hsa-miR-574-3p, hsa-miR-574-5p, hsa-miR-575, hsa-miR-576-3p, hsa-miR-576-5p, hsa-miR-577, hsa-miR-578, hsa-miR-5787, hsa-miR-580-3p, hsa-miR-582-3p, hsa-miR-582-5p, hsa-miR-583, hsa-miR-584-3p, hsa-miR-585-5p, hsa-miR-586, hsa-miR-587, hsa-miR-588, hsa-miR-589-3p, hsa-miR-589-5p, hsa-miR-590-3p, hsa-miR-591, hsa-miR-592,
hsa-miR-593-3p, hsa-miR-593-5p, hsa-miR-595, hsa-miR-596, hsa-miR-597-5p, hsa-miR-599, hsa-miR-601, hsa-miR-603, hsa-miR-605-3p, hsa-miR-605-5p, hsa-miR-606, hsa-miR-6069, hsa-miR-607, hsa-miR-6071, hsa-miR-6072, hsa-miR-6073, hsa-miR-6074, hsa-miR-6077, hsa-miR-6079, hsa-miR-608, hsa-miR-6081, hsa-miR-6082, hsa-miR-6083, hsa-miR-6085, hsa-miR-6086,
hsa-miR-6088, hsa-miR-6089, hsa-miR-609, hsa-miR-6090, hsa-miR-610, hsa-miR-611, hsa-miR-612, hsa-miR-6124, hsa-miR-6126, hsa-miR-6127, hsa-miR-6128, hsa-miR-6129, hsa-miR-613, hsa-miR-6130, hsa-miR-6131, hsa-miR-6132, hsa-miR-6133, hsa-miR-6134, hsa-miR-615-3p, hsa-miR-615-5p, hsa-miR-616-3p, hsa-miR-616-5p, hsa-miR-6165, hsa-miR-618, hsa-miR-619-5p,
hsa-miR-620, hsa-miR-621, hsa-miR-622, hsa-miR-623, hsa-miR-624-3p, hsa-miR-625-3p, hsa-miR-625-5p, hsa-miR-626, hsa-miR-627-3p, hsa-miR-627-5p, hsa-miR-628-3p, hsa-miR-628-5p, hsa-miR-629-3p, hsa-miR-631, hsa-miR-632, hsa-miR-633, hsa-miR-634, hsa-miR-636, hsa-miR-637, hsa-miR-638, hsa-miR-640, hsa-miR-641, hsa-miR-642a-3p, hsa-miR-642a-5p, hsa-miR-642b-3p,
hsa-miR-643, hsa-miR-644a, hsa-miR-645, hsa-miR-646, hsa-miR-648, hsa-miR-649, hsa-miR-6499-3p, hsa-miR-6499-5p, hsa-miR-650, hsa-miR-6500-3p, hsa-miR-6501-3p, hsa-miR-6501-5p, hsa-miR-6502-3p, hsa-miR-6503-3p, hsa-miR-6504-3p, hsa-miR-6504-5p, hsa-miR-6505-5p, hsa-miR-6506-5p, hsa-miR-6507-3p, hsa-miR-6507-5p, hsa-miR-6508-3p, hsa-miR-6508-5p, hsa-miR-6509-3p, hsa-miR-6509-5p, hsa-miR-651-3p,
hsa-miR-651-5p, hsa-miR-6510-3p, hsa-miR-6510-5p, hsa-miR-6511a-3p, hsa-miR-6511a-5p, hsa-miR-6511b-3p, hsa-miR-6511b-5p, hsa-miR-6512-3p, hsa-miR-6512-5p, hsa-miR-6513-3p, hsa-miR-6513-5p, hsa-miR-6514-5p, hsa-miR-6515-3p, hsa-miR-6515-5p, hsa-miR-6516-3p, hsa-miR-6516-5p, hsa-miR-652-3p, hsa-miR-652-5p, hsa-miR-653-3p, hsa-miR-653-5p, hsa-miR-654-3p, hsa-miR-654-5p, hsa-miR-655-3p, hsa-miR-655-5p, hsa-miR-656-3p,
hsa-miR-656-5p, hsa-miR-657, hsa-miR-658, hsa-miR-660-3p, hsa-miR-661, hsa-miR-663a, hsa-miR-664a-3p, hsa-miR-665, hsa-miR-668-5p, hsa-miR-670-3p, hsa-miR-670-5p, hsa-miR-671-5p, hsa-miR-6715a-3p, hsa-miR-6715b-3p, hsa-miR-6715b-5p, hsa-miR-6716-5p, hsa-miR-6717-5p, hsa-miR-6718-5p, hsa-miR-6719-3p, hsa-miR-6720-3p, hsa-miR-6720-5p, hsa-miR-6721-5p, hsa-miR-6722-3p, hsa-miR-6722-5p, hsa-miR-6724-5p,
hsa-miR-6726-3p, hsa-miR-6726-5p, hsa-miR-6727-3p, hsa-miR-6728-3p, hsa-miR-6728-5p, hsa-miR-6729-3p, hsa-miR-6730-3p, hsa-miR-6730-5p, hsa-miR-6731-3p, hsa-miR-6731-5p, hsa-miR-6732-3p, hsa-miR-6732-5p, hsa-miR-6733-5p, hsa-miR-6734-3p, hsa-miR-6734-5p, hsa-miR-6735-5p, hsa-miR-6736-3p, hsa-miR-6736-5p, hsa-miR-6737-5p, hsa-miR-6738-3p, hsa-miR-6738-5p, hsa-miR-6739-3p, hsa-miR-6739-5p, hsa-miR-6740-3p, hsa-miR-6741-3p,
hsa-miR-6741-5p, hsa-miR-6742-3p, hsa-miR-6742-5p, hsa-miR-6743-5p, hsa-miR-6744-3p, hsa-miR-6745, hsa-miR-6746-3p, hsa-miR-6746-5p, hsa-miR-6747-3p, hsa-miR-6747-5p, hsa-miR-6748-3p, hsa-miR-6748-5p, hsa-miR-6749-3p, hsa-miR-6750-5p, hsa-miR-6751-3p, hsa-miR-6751-5p, hsa-miR-6752-3p, hsa-miR-6752-5p, hsa-miR-6753-5p, hsa-miR-6754-3p, hsa-miR-6754-5p, hsa-miR-6755-5p, hsa-miR-6756-3p, hsa-miR-6756-5p, hsa-miR-6758-3p,
hsa-miR-6758-5p, hsa-miR-6759-3p, hsa-miR-6759-5p, hsa-miR-676-3p, hsa-miR-676-5p, hsa-miR-6760-3p, hsa-miR-6760-5p, hsa-miR-6761-3p, hsa-miR-6761-5p, hsa-miR-6762-3p, hsa-miR-6763-5p, hsa-miR-6764-5p, hsa-miR-6765-3p, hsa-miR-6766-5p, hsa-miR-6768-3p, hsa-miR-6768-5p, hsa-miR-6769a-3p, hsa-miR-6769a-5p, hsa-miR-6769b-3p, hsa-miR-6769b-5p, hsa-miR-6770-5p, hsa-miR-6771-3p, hsa-miR-6771-5p, hsa-miR-6772-5p, hsa-miR-6773-3p,
hsa-miR-6773-5p, hsa-miR-6775-5p, hsa-miR-6776-5p, hsa-miR-6777-3p, hsa-miR-6778-3p, hsa-miR-6778-5p, hsa-miR-6779-3p, hsa-miR-6779-5p, hsa-miR-6780a-3p, hsa-miR-6780a-5p, hsa-miR-6780b-3p, hsa-miR-6780b-5p, hsa-miR-6781-3p, hsa-miR-6781-5p, hsa-miR-6782-5p, hsa-miR-6783-3p, hsa-miR-6783-5p, hsa-miR-6784-3p, hsa-miR-6785-5p, hsa-miR-6787-3p, hsa-miR-6787-5p, hsa-miR-6788-5p, hsa-miR-6789-3p, hsa-miR-6790-3p, hsa-miR-6790-5p,
hsa-miR-6791-3p, hsa-miR-6791-5p, hsa-miR-6792-3p, hsa-miR-6792-5p, hsa-miR-6793-3p, hsa-miR-6793-5p, hsa-miR-6794-3p, hsa-miR-6794-5p, hsa-miR-6795-3p, hsa-miR-6795-5p, hsa-miR-6796-5p, hsa-miR-6797-5p, hsa-miR-6798-5p, hsa-miR-6799-3p, hsa-miR-6799-5p, hsa-miR-6800-3p, hsa-miR-6801-3p, hsa-miR-6801-5p, hsa-miR-6802-3p, hsa-miR-6802-5p, hsa-miR-6803-5p, hsa-miR-6804-3p, hsa-miR-6804-5p, hsa-miR-6805-3p, hsa-miR-6805-5p,
hsa-miR-6807-5p, hsa-miR-6808-5p, hsa-miR-6809-3p, hsa-miR-6809-5p, hsa-miR-6810-3p, hsa-miR-6810-5p, hsa-miR-6811-3p, hsa-miR-6811-5p, hsa-miR-6812-3p, hsa-miR-6812-5p, hsa-miR-6813-3p, hsa-miR-6813-5p, hsa-miR-6814-5p, hsa-miR-6815-5p, hsa-miR-6816-5p, hsa-miR-6817-3p, hsa-miR-6817-5p, hsa-miR-6818-3p, hsa-miR-6818-5p, hsa-miR-6819-3p, hsa-miR-6819-5p, hsa-miR-6820-3p, hsa-miR-6821-3p, hsa-miR-6821-5p, hsa-miR-6822-5p,
hsa-miR-6823-3p, hsa-miR-6823-5p, hsa-miR-6824-5p, hsa-miR-6825-3p, hsa-miR-6825-5p, hsa-miR-6826-3p, hsa-miR-6827-3p, hsa-miR-6827-5p, hsa-miR-6828-3p, hsa-miR-6828-5p, hsa-miR-6829-3p, hsa-miR-6829-5p, hsa-miR-6831-3p, hsa-miR-6831-5p, hsa-miR-6832-3p, hsa-miR-6832-5p, hsa-miR-6833-3p, hsa-miR-6834-5p, hsa-miR-6835-3p, hsa-miR-6835-5p, hsa-miR-6836-3p, hsa-miR-6836-5p, hsa-miR-6837-3p, hsa-miR-6837-5p, hsa-miR-6838-3p,
hsa-miR-6838-5p, hsa-miR-6839-5p, hsa-miR-6840-3p, hsa-miR-6841-3p, hsa-miR-6842-3p, hsa-miR-6842-5p, hsa-miR-6843-3p, hsa-miR-6844, hsa-miR-6845-3p, hsa-miR-6846-5p, hsa-miR-6847-3p, hsa-miR-6847-5p, hsa-miR-6848-3p, hsa-miR-6848-5p, hsa-miR-6849-3p, hsa-miR-6849-5p, hsa-miR-6850-3p, hsa-miR-6851-3p, hsa-miR-6852-5p, hsa-miR-6853-3p, hsa-miR-6854-3p, hsa-miR-6855-3p, hsa-miR-6855-5p, hsa-miR-6856-5p, hsa-miR-6857-3p,
hsa-miR-6857-5p, hsa-miR-6858-3p, hsa-miR-6858-5p, hsa-miR-6859-5p, hsa-miR-6860, hsa-miR-6861-3p, hsa-miR-6861-5p, hsa-miR-6862-3p, hsa-miR-6862-5p, hsa-miR-6863, hsa-miR-6864-3p, hsa-miR-6864-5p, hsa-miR-6865-3p, hsa-miR-6865-5p, hsa-miR-6866-3p, hsa-miR-6867-3p, hsa-miR-6867-5p, hsa-miR-6868-3p, hsa-miR-6868-5p, hsa-miR-6869-5p, hsa-miR-6870-3p, hsa-miR-6870-5p, hsa-miR-6871-3p, hsa-miR-6871-5p, hsa-miR-6872-3p,
hsa-miR-6873-3p, hsa-miR-6873-5p, hsa-miR-6874-5p, hsa-miR-6875-3p, hsa-miR-6875-5p, hsa-miR-6876-3p, hsa-miR-6876-5p, hsa-miR-6877-3p, hsa-miR-6877-5p, hsa-miR-6878-3p, hsa-miR-6878-5p, hsa-miR-6879-3p, hsa-miR-6879-5p, hsa-miR-6880-3p, hsa-miR-6880-5p, hsa-miR-6881-3p, hsa-miR-6882-3p, hsa-miR-6882-5p, hsa-miR-6883-3p, hsa-miR-6883-5p, hsa-miR-6884-3p, hsa-miR-6884-5p, hsa-miR-6885-3p, hsa-miR-6885-5p, hsa-miR-6886-3p,
hsa-miR-6887-3p, hsa-miR-6887-5p, hsa-miR-6888-5p, hsa-miR-6890-3p, hsa-miR-6890-5p, hsa-miR-6891-3p, hsa-miR-6891-5p, hsa-miR-6892-3p, hsa-miR-6892-5p, hsa-miR-6893-3p, hsa-miR-6893-5p, hsa-miR-6895-3p, hsa-miR-6895-5p, hsa-miR-7-1-3p, hsa-miR-7-2-3p, hsa-miR-7-5p, hsa-miR-708-5p, hsa-miR-7106-3p, hsa-miR-7106-5p, hsa-miR-7107-5p, hsa-miR-7109-3p, hsa-miR-7109-5p, hsa-miR-7110-3p, hsa-miR-7110-5p, hsa-miR-7111-3p,
hsa-miR-7111-5p, hsa-miR-7112-5p, hsa-miR-7113-3p, hsa-miR-7113-5p, hsa-miR-7114-3p, hsa-miR-7114-5p, hsa-miR-7150, hsa-miR-7151-3p, hsa-miR-7151-5p, hsa-miR-7152-5p, hsa-miR-7153-3p, hsa-miR-7153-5p, hsa-miR-7155-3p, hsa-miR-7155-5p, hsa-miR-7156-3p, hsa-miR-7156-5p, hsa-miR-7157-5p, hsa-miR-7158-3p, hsa-miR-7158-5p, hsa-miR-7159-3p, hsa-miR-7159-5p, hsa-miR-7160-5p, hsa-miR-7161-5p, hsa-miR-7162-3p, hsa-miR-7162-5p,
hsa-miR-744-3p, hsa-miR-744-5p, hsa-miR-7515, hsa-miR-758-5p, hsa-miR-759, hsa-miR-760, hsa-miR-761, hsa-miR-762, hsa-miR-764, hsa-miR-765, hsa-miR-766-3p, hsa-miR-766-5p, hsa-miR-767-3p, hsa-miR-769-3p, hsa-miR-769-5p, hsa-miR-7703, hsa-miR-7704, hsa-miR-7843-3p, hsa-miR-7843-5p, hsa-miR-7844-5p, hsa-miR-7845-5p, hsa-miR-7847-3p, hsa-miR-7849-3p, hsa-miR-7850-5p, hsa-miR-7851-3p,
hsa-miR-7852-3p, hsa-miR-7853-5p, hsa-miR-7854-3p, hsa-miR-7974, hsa-miR-7975, hsa-miR-7976, hsa-miR-7977, hsa-miR-802, hsa-miR-8052, hsa-miR-8053, hsa-miR-8054, hsa-miR-8055, hsa-miR-8057, hsa-miR-8058, hsa-miR-8061, hsa-miR-8062, hsa-miR-8063, hsa-miR-8064, hsa-miR-8066, hsa-miR-8067, hsa-miR-8068, hsa-miR-8070, hsa-miR-8071, hsa-miR-8072, hsa-miR-8073,
hsa-miR-8074, hsa-miR-8076, hsa-miR-8077, hsa-miR-8078, hsa-miR-8079, hsa-miR-8080, hsa-miR-8081, hsa-miR-8082, hsa-miR-8083, hsa-miR-8084, hsa-miR-8085, hsa-miR-8087, hsa-miR-8089, hsa-miR-8485, hsa-miR-873-3p, hsa-miR-873-5p, hsa-miR-874-3p, hsa-miR-874-5p, hsa-miR-875-3p, hsa-miR-875-5p, hsa-miR-876-5p, hsa-miR-877-3p, hsa-miR-877-5p, hsa-miR-885-3p, hsa-miR-885-5p,
hsa-miR-887-5p, hsa-miR-888-5p, hsa-miR-889-3p, hsa-miR-889-5p, hsa-miR-891a-3p, hsa-miR-891b, hsa-miR-892a, hsa-miR-892c-3p, hsa-miR-892c-5p, hsa-miR-9-3p, hsa-miR-9-5p, hsa-miR-920, hsa-miR-921, hsa-miR-922, hsa-miR-924, hsa-miR-92a-1-5p, hsa-miR-92a-2-5p, hsa-miR-92a-3p, hsa-miR-92b-3p, hsa-miR-92b-5p, hsa-miR-93-3p, hsa-miR-93-5p, hsa-miR-935, hsa-miR-937-5p, hsa-miR-938,
hsa-miR-939-3p, hsa-miR-939-5p, hsa-miR-940, hsa-miR-941, hsa-miR-942-3p, hsa-miR-942-5p, hsa-miR-943, hsa-miR-95-5p, hsa-miR-9500, hsa-miR-96-3p, hsa-miR-96-5p, hsa-miR-98-3p, hsa-miR-98-5p, hsa-miR-99a-3p, hsa-miR-99a-5p, hsa-miR-99b-3p
